# retromer complex binding (GO:1905394)

Organism: Mus musculus
Source: miEAA, GO Annotations indirect mature

microRNAs (42):
- mmu-miR-340-5p
- mmu-miR-30a-5p
- mmu-miR-298-5p
- mmu-miR-1199-5p
- mmu-miR-142a-5p
- mmu-miR-344e-3p
- mmu-miR-344d-3p
- mmu-miR-804
- mmu-miR-669f-3p
- mmu-miR-574-5p
- mmu-miR-410-3p
- mmu-miR-362-5p
- mmu-miR-582-5p
- mmu-miR-1839-5p
- mmu-miR-466f-3p
- mmu-miR-466n-3p
- mmu-miR-30b-5p
- mmu-miR-541-5p
- mmu-miR-467g
- mmu-miR-30d-5p
- mmu-miR-379-5p
- mmu-miR-15a-5p
- mmu-miR-1967
- mmu-miR-9-5p
- mmu-miR-297b-3p
- mmu-miR-362-3p
- mmu-miR-466d-3p
- mmu-miR-384-5p
- mmu-miR-466a-3p
- mmu-miR-669m-3p
- mmu-miR-466e-3p
- mmu-miR-709
- mmu-miR-1193-5p
- mmu-miR-30c-5p
- mmu-miR-132-3p
- mmu-miR-329-3p
- mmu-miR-212-3p
- mmu-miR-467f
- mmu-miR-712-5p
- mmu-miR-466i-3p
- mmu-miR-30e-5p
- mmu-miR-17-5p
